Organism: Caenorhabditis elegans
Source: WormEnrichr library GO Biological Process GeneRIF Predicted zscore
Set type: genes predicted for the term from their co-expression with genes already linked to it

Genes (200):
nlp-13 trp-2 rga-6 aex-3 T06F4.1 saeg-1 pde-1 hif-1 sbt-1 gar-2 egl-2 kcnl-1 acy-1 F20D6.8 dmsr-1 rpy-1 nlp-14 nep-11 T28D6.5 unc-10 dop-3 W05H12.1 sad-1 nca-2 sul-2
unc-25 trk-1 F19C6.3 lgc-39 F28E10.1 unc-13 npr-2 eat-4 unc-7 cha-1 snt-1 pll-1 nep-21 F54E4.3 seb-3 flp-1 unc-47 srsy-2 T13H5.1 jnk-1 F10E7.9 frm-8 tag-180 tpa-1 clh-2
dop-2 mgl-3 ptl-1 unc-14 nrx-1 arrd-6 flp-9 nep-26 rimb-1 unc-1 pdfr-1 nanp-1 H10E21.5 dgk-1 lgc-46 sng-1 cmk-1 daf-37 unc-79 twk-17 ckr-1 tbc-8 glc-3 VM106R.1 C03H5.6
abts-3 lgc-58 twk-43 lev-10 ZK265.7 fmil-1 flp-18 cpna-5 unc-9 npr-7 cal-4 sue-1 dop-5 dyc-1 glb-24 npr-3 ilcr-1 shl-1 lim-9 F21D12.3 tax-6 egl-8 shk-1 drn-1 unc-36
cab-1 kvs-3 F54G2.1 aat-5 ccb-1 rgs-6 unc-43 nrsn-1 acy-2 unc-41 unc-17 pdf-1 cest-19 clip-1 kin-2 bug-1 trp-1 qui-1 lgc-56 dmsr-8 avr-14 H01G02.3 cah-2 jip-1 ssr-2
pde-4 T28D6.4 exp-2 F54C9.7 dgk-5 ida-1 dyn-1 gpcp-1 prhg-1 C26D10.6 tom-1 C29H12.6 rhgf-1 rbf-1 mfsd-6 C06E7.2 daf-5 marc-5 tbc-16 mpz-1 unc-103 unc-58 plc-1 tpan-1 inx-1
K05F1.6 apt-9 frm-3 unc-80 kin-1 unc-77 unc-18 glr-5 DH11.5 gar-1 cah-6 unc-2 ubc-17 amt-3 lge-1 gbb-2 egl-21 ZC581.9 snt-4 madd-4 kin-29 gbb-1 lec-3 cdka-1 ckr-2
tyra-3 nssp-70 mec-1 dop-1 nlp-8 T12A7.2 sol-1 pghm-1 Y54G2A.26 syd-1 glb-25 gpa-7 unc-104 jph-1 arrd-17 arcp-1 ncx-4 klu-1 F32B5.7 sipa-1 rab-3 nhr-1 nssp-60 pitp-1 snt-3

Set: regulation of neurotransmitter transport (GO:0051588)
